Organism: Homo sapiens
Source: HGNC gene groups

Members (5):
CASC3, EIF4A3, MAGOH, MAGOHB, RBM8A

Gene group: Exon junction complex
References: PMID:26670016, PMID:11532962, PMID:11118221.
Identifier: HGNC group 1238
Parent terms: subgroup of Spliceosomal C complex; subgroup of DECID complex
